# CAPTAN

Organism: Homo sapiens
Source: DSigDB
Evidence: PubChem bioassay activity

Targets (20):
- ALDH1A1 (aldehyde dehydrogenase 1 family member A1): Potency 0.3981 uM; Potency 0.5623 uM
- AR (androgen receptor): Potency 2.4145 uM; Potency 19.0171 uM; Potency 26.6032 uM
- CYP19A1 (cytochrome P450 family 19 subfamily A member 1): Potency 3.014 uM; Potency 13.3332 uM
- CYP3A4 (cytochrome P450 family 3 subfamily A member 4): Potency 12.5893 uM; Potency 15.8489 uM
- EHMT2 (euchromatic histone lysine methyltransferase 2): Potency 1.5849 uM
- ESR1 (estrogen receptor 1): Potency 10.0 uM; Potency 12.5893 uM; ER Potency (uM) 25.6016 uM; Potency 26.6032 uM
- GALR3 (galanin receptor 3)
- GMNN (geminin DNA replication inhibitor): Potency 4.2172 uM; Potency 6.6838 uM
- GNA15 (G protein subunit alpha 15)
- HPGD (15-hydroxyprostaglandin dehydrogenase): Potency 7.0795 uM; Potency 7.9433 uM
- HSPB1 (heat shock protein family B (small) member 1): Ratio Potency (uM) 27.0916 uM
- HTT (huntingtin): Potency 14.1254 uM
- KCNH2 (potassium voltage-gated channel subfamily H member 2): Potency 25.1189 uM; Potency 28.1838 uM
- MAPK1 (mitogen-activated protein kinase 1): Potency 15.8489 uM
- NFE2L2 (NFE2 like bZIP transcription factor 2): Ratio Potency (uM) 23.325 uM
- NR1H4 (nuclear receptor subfamily 1 group H member 4): Potency 42.9373 uM
- PRMT1 (protein arginine methyltransferase 1)
- TAAR1 (trace amine associated receptor 1)
- TDP1 (tyrosyl-DNA phosphodiesterase 1): Potency 0.6684 uM; Potency 0.7499 uM
- VDR (vitamin D receptor): Potency 3.9811 uM
